histone H3K27 acetyltransferase activity
Homo sapiens, Gene Ontology annotations

Catalysis of the reaction: acetyl-CoA + histone H3 L-lysine (position 27) = CoA + histone H3 N6-acetyl-L-lysine (position 27).

Identifier: GO:0044017
Synonyms: histone acetylase activity (H3-K27 specific); histone acetyltransferase activity (H3-K27 specific); histone H3-K27 acetyltransferase activity; histone lysine N-acetyltransferase activity (H3-K27 specific)
Parent terms: is a histone H3 acetyltransferase activity
Aspect: molecular function
Evidence codes: IDA direct assay; IEA electronic annotation; IMP mutant phenotype

Genes annotated directly (2):
- CREBBP (CREB binding lysine acetyltransferase): enables, IDA PMID:21131905; IEA
- EP300 (EP300 lysine acetyltransferase): enables, IDA PMID:21131905; IMP (part of positive regulation of transcription by RNA polymerase II) PMID:32691935; IEA
